JUN (Jun proto-oncogene, AP-1 transcription factor subunit) (part 4 of 11)
Homo sapiens, GTRD 20.06

Method: at least one ChIP-seq meta-cluster of the factor in the promoter, -1000 to +100 bp from the transcription start site

Bound genes, continued:
DIAPH1-AS1, LOC102723701, LAS1L, PPEF2, ENSG00000227845, TMUB2, PTOV1P1, KRT18P26, GRK6, ZNF594, CALD1, ZSCAN12, FAM124B, ENSG00000236939, TP53I13, CLDN10, AC093677.2, HNF1A-AS1, CATSPER1, ILF3, PAPSS2, ENSG00000278045, ENSG00000225407, RN7SL688P, ENSG00000255174,
RERGL, RNU6-135P, CNGA1, AP003071.4, PAH, ENSG00000267150, ENSG00000226954, MIR4648, C15orf62, PRRC2B, LOC124900410, VN1R38P, CCNI, GPS1, CCDST, AIFM1, AC010894.3, MMADHC, CAV1, GPHRA, LOC124904732, ENSG00000254635, ENSG00000226472, MIR548AU, AL355297.3,
ALDH4A1, SLC35A2, MC4R, HAND2-AS1, ENSG00000236710, LAGE3, ZNF354A, ENSG00000279367, CCNB2P1, H2AC12, LAMP2, SKA1, HCLS1, ENSG00000257935, ENSG00000226968, MIR4526, ENSG00000177738, DEPDC1B, RAB11FIP1, SNX9-AS1, SMC3, SPACA6, EIF3M, LHFPL4, ENSG00000280050,
GAK, AC007923.4, ENSG00000256963, SCAF8, TMT1A, C9orf72, FKBP7, WNT10A, AL606970.1, SIMC1, HYMAI, UBAP1L, ENSG00000280365, CLEC10A, ENSG00000259235, AHI1, ADISSP, AC108097.1, AL078599.2, RLN3, KANK4, ATP8B3, EIF2S1, RETREG3, ZNF225,
ENSG00000260674, ENSG00000228432, ENSG00000224786, RNU6ATAC8P, AGER, LINC02434, RN7SL63P, ZNG1A, NXPH4, DUS4L, EEFSEC, HADH, AC139718.2, ENSG00000237844, AL359921.1, FOSL2-AS1, PCDH19, TNRC6B, SPHK1, ENSG00000240328, ENSG00000188280, SKA3, DLGAP1-AS4, NUDT17, FAM217A,
ENSG00000275372, ENSG00000272081, TRBV30, MARCHF6-DT, POLRMTP1, ECE2, BTN2A2, ATP5F1A, INTS9, MRPL38, ENSG00000225806, RARG, RRM2B, ZNF397, ERN1, ENSG00000271190, BCL10, ENSG00000225506, GALNT7-DT, AC006974.2, MFGE8, STAG1-DT, EHHADH-AS1, RPL3, PPM1A,
TMEM170B, RNU6-1263P, ENSG00000263917, IGFBPL1, STK17A, AL158835.2, ASTL, ENSG00000258657, ENSG00000267506, AL590378.1, LINC00276, ABCE1, AC102797.1, ENSG00000236797, RPL23P8, LILRB5, PSAP, ANKRD16, TPRA1, ENSG00000233448, MIR7978, AC009309.1, FKBP1B, ENSG00000279565, AC025287.2,
PRMT6, MED1, RABAC1, COQ2, ENSG00000278896, ANO10, ENSG00000215447, CADM2, EPB41L3, ENSG00000215440, ENSG00000232739, MAP10, ENSG00000229715, RNU4-71P, TMPRSS11E, TMEM79, PILRB, BST1, CCT5, ENSG00000254187, PAOX, ENSG00000259687, DNAAF3, CYP27A1, CHMP1B2P,
AC004233.3, ENSG00000261077, UNC50, UFM1, EFNA4-EFNA3, ASB9, GALNT17, NICOL1, CBR3-AS1, ADAM28, AL354821.1, OVOL1, RNU6-1199P, ATP6V0D2, OR4K5, CCDC12, AC015631.1, KILH, AC008655.1, ZNF76, FIBIN, HTR1D, TNFSF18, PAGR1, PDE4D,
MIR3181, MAPKAPK5P1, AC008592.2, LILRB3, ENSG00000279979, LINC01751, CDH26, AC068880.3, MIR3922, CDK20, STT3B, RNU1-1, CPEB4, ENSG00000238029, ENSG00000278513, ZNF385A, HSPBAP1, LOC124900383, ZNF419, DNAJC24, BMAL1, LOC100505782, PDGFD, DCTD, ADH5P3,
MIR203A, ENSG00000260992, ZNF671, OR5H5P, ENSG00000245768, ENSG00000254929, TOR2A, ENSG00000176700, COL6A3, TRMT11, FAM76B, MMEL1, CLSPN, ADAM15, RTN4, MREG, FAF2, ENSG00000261804, AC025465.1, SAMD10, CCDC178, VWA5B2, SNRPA, SYAP1, TBC1D4,
DOCK10, AC013480.1, AL160004.1, DHTKD1, VIT, FSAF1, NOXO1, MSL3P1, LINC02482, AP000919.4, AC010201.1, SIDT2, ENSG00000279528, MIR342, MAP3K7, RNA5SP323, KIF26B, SETD1B, ENSG00000227799, EEF1DP2, AC004543.1, RPS26P21, SGTB, STYXL1, UNC5D,
ANK2, CLPTM1L, ENSG00000213148, ENSG00000268784, MIEN1, ENSG00000227834, ENSG00000230526, AP000474.1, ENSG00000251204, ENSG00000231584, AMIGO2, CEACAM16-AS1, ENSG00000220204, AXL, ENSG00000244183, MPO, LCN2, PRR27, C17orf67, ZNF837, HOXD1, AC092941.1, MAPK8, ENSG00000258998, DNAJC19,
BANCR, ATP8B5P, RNU6-108P, PRPF40A, RPS5, MIR325HG, MIR3178, FIG4, ZNF677, HMGB2, FEN1, AHSA1, WFDC21P, C16orf96, ENSG00000259354, LOC101927708, SSR4, SIX4, NUDT19P5, QTMAN, ENSG00000256293, TSR2, SLC6A20, FGFR1, JAG1,
ATP8B1-AS1, TRAPPC9, ENSG00000253852, ENSG00000260927, CCT6A, ENSG00000265316, ASB2, TEX29, CD86, UPRT, AL354977.1, NLK, ANXA3, AP000777.2, ENSG00000258658, CORIN, AP002770.1, UBL3, AC007731.3, TMEM120A, CCDC88B, ARHGEF38, ENSG00000228737, LOC124900174, AC011518.1,
FBRSL1, NLRP2, UQCRHP4, MIR6790, ENSG00000250705, BRD7P7, LOC101929408, SLC9A6, RNA5SP492, ENSG00000276413, AC024575.1, NDUFS3, ENSG00000262818, AL031665.2, IKBKB-DT, RPL18, ENSG00000257062, ENSG00000270993, MIR4466, ENSG00000254536, TYW5, UBXN8, MIR575, CTRB2, USH1G,
AC018495.1, PUS1, ENSG00000105793, ANGPTL8, KCNN3, TYMP, KRT23, ENSG00000260350, FLJ46284, NDUFB6, ST6GALNAC4, SPAG16, AC018511.1, ABI3, GPR19, HK2, TMEM100, CDPF1, RN7SL736P, CPNE8, GUCY2GP, TRAV41, DSCR4, TOP3A, B3GALT6,
TYSND1, DEGS2, ZBTB6, ENSG00000263627, GPD2, RBBP5, MIR4440, LOC100422225, TAFA1, OSBPL10, CFAP20DC-AS1, ENSG00000272662, METTL2B, SRRD, ENSG00000214593, LARS2, ERP29, FRS3, TBP, CAMKK1, ARPC1A, CHILL1, CGN, KCNMB4, METTL21A,
LINC01169, PLEKHO1, OR51C4P, AC069185.1, ENSG00000275906, RP1, SHLD3, THUMPD3-AS1, ENSG00000254979, ENSG00000223117, FOLH1, CDIPTOSP, SNORD95, ENSG00000280046, GLI2, PCIF1, LOC124900533, LOC124904613, ENSG00000230385, AC114956.3, CATSPERD, HYAL4, TMBIM4, LINC00973, AC006511.4,
TMEM238L, SNORD65, ENSG00000213786, VMP1, BPIFB1, BTBD3-AS1, RPS4X, ENSG00000250906, ENSG00000266844, ENSG00000259349, TBL1X, ENSG00000275944, GLO1, PALMD, AL391863.2, AC005549.1, ENSG00000258748, AGPAT3, DLD, MTARC1, PDE1B, AC117465.1, ENSG00000271002, DEFB1, TSLIG2,
PBX2, ENSG00000261420, APOB, ENSG00000270607, ENSG00000233098, ERVFRD-1, POT1, ENSG00000243243, NRROS, KIFAP3, ZNF521, CFP, CPXM1, AC005021.1, ENSG00000251317, SCRIB, OR51E2, MBLAC2, TMEM187, SACK1C, SMCHD1, RPL31P18, EXD1, ENSG00000237864, ZNF714,
TASOR2, WDR62, SULT4A1, FBXO31, ITGB8, PTGES, MYADML, ENSG00000269460, ENSG00000258357, LINC00664, PRR18, APOM, PRB2, AC137590.2, ENSG00000275161, MORC3, AC022400.4, AC008443.4, HAPSTR2, AKAP12, COLEC10, ENSG00000273352, RNA5SP122, ZNF215, GAS6,
JMJD1C, AC023389.1, ENSG00000227018, CCNY, C1orf159, DCAF6, MYBL1, ENSG00000267121, AL139023.1, ENSG00000254481, KIAA0825, CD55, WASHC2A, LOC124901051, MIR1255A, AMTN, DNASE2, ENSG00000260944, GNAT2, LRRC37A6P, CTBP1-AS, LINC01511, INTS3, ENSG00000139323, CCDC185,
MUC12-AS1, AC002480.1, ENSG00000281781, TMEM210, ENSG00000255958, RPL21P3, COL8A1, AC131235.3, SNORA32, ENSG00000268266, AC134312.6, C13orf46, CFAP45, AC027801.4, LINC02210-CRHR1, ENSG00000253105, TTC31, QSER1, AL136115.2, HMGB3, LRPPRC, LINC01303, IGHV3-63, GTF2IRD2B, EMP2,
AC231533.1, ANGPTL1, SEC14L2, ENSG00000283412, PGLS-DT, DEPDC5, FAM149A, IER5L, SLC17A7, KCNH4, METTL14-DT, NME8, COTL1, ENSG00000261084, ZNF133, NBPF26, AC005920.3, PARD6G, RNU6-893P, OPRL1, FMO1, ENSG00000253603, ENSG00000266441, CHCHD7, TACO1,
ITGB7, ENSG00000232098, PHEX-AS1, UQCC3, ENSG00000213772, GREB1L-DT, STUM, GCA, DERL3, SNX33, CYLD, SNORD14B, PLXNB2, ENSG00000245958, RAB3IL1, NUDT22, ENSG00000236172, PIH1D1, STON1, ATP5MGL, P4HB, CHKB, AC004869.2, RN7SL15P, ENSG00000228044,
RING1, GORASP2, SLC39A4, ENSG00000236107, WASHC2FP, AC009107.1, UQCRHP1, RPL21P18, KRTAP12-2, NIP7, RNU4-1, ENSG00000257302, SEMG1, SF3B4, AC022706.1, ENSG00000266953, SPRY4, SLC4A1AP, GAA, OR1X1P, SAPCD1, EEF1D, CYP19A1, JRK, ASAH2,
LRRC73, TMPRSS3, LRRC15, SYT8, METTL5P2, FOXO3, XK, GREP1, LINC00458, DNM1P49, TIFA, SUCLA2-AS1, SVIP, AC026347.1, GSPT1, HHIPL2, DARS1, NSL1, ERICH6, AC082650.1, ENSG00000279235, SFTPB, PEBP4-AS1, TMEM229B, ENSG00000254735,
MYH7B, SMIM10L2A, CZIB-DT, SLC75A1, NUP50P4, CASP8AP2, CEP290, PPIL1, STARD10, BCL11B, LOC105376440, CLYBL, COG6, AL596442.2, RN7SKP289, MIR6821, ZNF746, RAB19, HDAC11, ENSG00000261471, MBTPS2, LIPG, SMC1B, NRXN1-DT, AL162497.1,
OSCP1, PHTF1, ST8SIA4, ABHD2, LRRC74B, ENSG00000248840, SRBD1, APOLTP, PLEKHG4, ENSG00000225779, NFIB, AL645608.5, RN7SL525P, BET1, NLRP14, NT5C3A, MIR4779, B3GNT4, AC009120.4, PHF6, ETNK2, EBI3, ZNF543, SEMA4C, CSAD,
PIK3R5, PARS2, MT-ND1, EMX1, CDK14, ENSG00000274884, TRIM71, PITPNM3, CHST2, ENSG00000273184, AC008429.3, ARPC4-TTLL3, RPL23AP16, TSPY26P, AL034349.1, ENSG00000250339, TMEM245, CLIC2, AL358072.1, CTSZ, CYTH1, RPL8P5, EXOC6, ENSG00000254590, FAM133B,
TMEM102, CLDN7, CMTM7, XRCC6, FGD6, NAA10, FLT3, ENSG00000255091, RPL22L1, LOC124900175, ZNF696, PHLDB3, LOC100421775, OLIG2, ATG9A, CDCA3, HFM1, GREB1L-AS1, TBX22, QPCT, TSEN2, ZNF649-AS1, TSLIG3B, NACA2, ENSG00000240429,
AC008655.2, ENSG00000246877, MMP7, KBTBD4, CA5B, TRIM59, RNA5SP518, RRAGA, SPOCK2, ABCA3, AL009050.1, RPUSD2, TEP1, KLHDC2, LOC124906346, ANGPTL7, SLC12A9, HDAC1, ST6GALNAC6, OR8J3, ENSG00000187695, ANAPC11, DPPA4, ENSG00000215286, H3P42,
ENSG00000196605, BRIP1, LPIN2, KICS2, OR6C70, SLC25A35, CCDC92, DISC1, ART1, AL662844.3, TMEM168, MIR4328, TRAPPC14, LYSMD1, RNA5SP230, MIR635, MAHAC, UBE2S, ANKRD45, ENSG00000241255, FARP1, TMEM132D-AS1, ENSG00000253299, SDHAP1, RAB39A,
POLN, LOC105370670, MIR550B1, ENSG00000225701, NR3C1, MIR6765, ENSG00000230309, ENSG00000262001, LINC01359, ENSG00000253186, MGC16275, ENSG00000278973, NXF1, DRC1, CDCA7L, FAM120C, TMEM37, CCNQ, ATP5PO, BICDL2, LIPM, NCAM2, MZB1, SEMA6B, ZNF248,
UBXN1, RPL31P38, LINC00917, PIPOX, HDHD3, HNRNPUL2, AP006621.4, CDH2-AS1, CPLANE1, AC022903.1, AP2A2, PGDP1, ENTR1, ENSG00000264458, PPP2CB, CRB1, ENSG00000275038, LOC100420879, GDPGP1, DEPDC1-AS1, AHCTF1, S100Z, ZNF254, SFSWAP, SERINC1,
RNA5SP151, ENSG00000267110, HAP1, LINC00838, LOC124905174, ENSG00000259013, LINC02614, ENSG00000228007, ERBIN, LINC00839, ENSG00000279320, TMEM86A, ENSG00000272086, ENSG00000223896, ENSG00000270441, ENSG00000249740, LDLRAP1, PDCD1, IFITM9P, NCR3LG1, ENSG00000233099, AL359682.1, HEATR4, LINC02749, PMPCB,
RNA5SP429, SF3B6, AC021422.1, AL663074.1, ENSG00000203363, ENSG00000279246, ZNF286B, CDSN, LINC00954, CFH, MYO1H, AC128709.1, TNFRSF10C, EMILIN1, TGFB3, RNU1-2, SLCO2B1, SNORA31B, MIR3121, ENSG00000181135, RITA1, ESPNL, ENSG00000205794, SLC39A12-AS1, CFAP144P1,
CLEC9A, CCDC144NL, ENSG00000267404, MUC1, LINC02846, LSM11, PEG10, TMEM71, CACNA1G-AS1, ENSG00000236658, SOS1, CTSC, EGFLAM-AS4, TRIP12, ENSG00000224321, LGSN, ADRA2A, AC087741.1, NSMCE4A, TG, FAM78B, ENSG00000283549, GAREM1, ENSG00000243193, TOLLIP,
APBA1, KLHDC3, ENSG00000166848, MYO18B, ENSG00000280097, RNU6-604P, DDX41, ENSG00000188365, ZSCAN5A-AS1, AC078795.1, LINC03041, PRR23A, ENSG00000232101, SRD5A3, NLGN1-AS1, AC009126.1, SLA2, CTDSP1, ZNF813, PEMT, CEP41, LOC124902723, AL136982.7, DNAH11, SCGB1D2,
ENSG00000258570, SLC44A3, ENSG00000279613, AC087623.1, ENSG00000259984, LSM5, PWP1, ENSG00000255308, LINC01609, PEX39, CROT, ENSG00000240163, ENSG00000272524, SNX10-AS1, AC142472.1, ENSG00000230415, HTR2C, LAMB1, AL355073.1, TNFAIP2, AC009118.1, PGAM1P5, AC069542.2, ENSG00000235944, CPD,
TSSC4, LETM2, TAF6L, MAPK6, PALS1, MTF2, LNPK, FLJ33534, C12orf42-AS1, RNF213, RPL13AP19, SRPK2P1, AC018358.1, MINDY1, PKDCC, NIPSNAP2, RNU2-55P, ENSG00000272693, MPG, ENSG00000260012, RNU6ATAC32P, BORCS5, S100A13, DIDO1, MIR4669,
PRR9, ENG, SERTM1, LINC00485, TBCD, IGLV2-33, AC004466.1, OR4C4P, SYS1-DBNDD2, TMC5-AS1, ENSG00000258142, FILIP1L, DCBLD1, MIR4323, CGB7, S100P, ENSG00000267653, GUF1, SCOC, G3BP2, MRPS30, WDR31, KDM5C, C6orf62, KC877982.1,
CCNA2, SOCS4, CAPN7, AC013451.2, ENSG00000260328, KLF10, POP5, TPO, KIF1B, AMZ2, ENSG00000279617, ATP2B2, NOL12, KRTAP27-1, ARF1, SIAE, SCAF4, ENSG00000242154, ENSG00000240338, ENSG00000250362, RPRD1B, AL355310.1, LETMD1, ENSG00000257520, RPS27L,
SKIDA1, TM2D3, SLC26A7, AL035701.1, AL645608.8, CFAP70, HECTD2, CHRNA7, ENSG00000259348, UBA7, MST1L, ZNF225-AS1, SELENOS, ZRSR2, GRIK1-AS3, AL133268.3, MRPS24, PPP2R5C, STING1, UVSSA, CCDC18, ENSG00000249084, FAM161A, PITPNA, WDR81,
BBS10, PLN, AL451085.1, RN7SKP68, RNF115, ENSG00000234983, ENSG00000185960, CENPM, CORO1A, FAUP4, DNPH1, ANKUB1, FO704657.1, ENSG00000265008, AC025280.2, QTRT1, ENSG00000230098, FGD4, ALYREF, ENSG00000223815, AC018521.6, CLDN15, LNP1, AKAP6, SULF1,
LOC124900306, ECEL1P2, LINC03100, RAD17, ENSG00000258743, RPL13AP2, KAT14, CD2AP, AC118755.1, BICD2, DGAT1, BTN2A1, AC004870.2, AC100803.3, ENSG00000218996, DKK3, CYMP, FAM111A-DT, snoZ196, ACTA2-AS1, ADGRE3, LOC124904890, MRPL36, THAP12, LOC112268136,
RPS10P15, LIPH, GALE, TRIM45, ENSG00000277460, LOC101928796, EPN3, ENSG00000267598, LOC101928994, GTF3C5, MIR3186, ATAT1, C4orf46, IFNAR2, ARV1, LINC01179, AP005121.1, SCG5-AS1, CLIP3, PAK2, TAFA5, PRR15, ENSG00000224769, KIAA1328P1, DPF2,
FAT2, RNU7-70P, LIPE, AP001267.4, DOLK, REELD1, CPPED1, ZSCAN9, RNASET2, HNF4A-AS1, RPPH1, ENSG00000230137, NPHP1, RASGRP4, TRAP1, CYP2S1, AC126763.1, LRRTM1, ENSG00000179038, EXOSC7, AC073896.4, PTPN6, ENSG00000233225, SAE1, RMI1,
CCDC127, LINC03008, ENSG00000136315, FZD4-DT, CBFA2T3, C19orf33, SIK3, ENSG00000226188, ENSG00000236555, SETDB1, ZNF224, GJA1, KCNG3, ARL4D, GJC1, NR2C1, BNIP3, GAL3ST2, MDH2, ZMYND8, CTNNAL1, NCKAP1, ELL3, ANXA7, ENSG00000237317,
PIAS3, PABIR2, SOX11, TF, LOC124903398, AC120053.1, DNAAF19, ARHGEF4-AS1, NFKBIA, STX5, HASPIN, ENSG00000230956, LINC00910, TMEM25, ENSG00000268173, CBX4, EXOG, AC019118.2, ENSG00000237797, UCP3, ENSG00000280202, CAMP, AAAS, GBA1, TNFRSF18,
CCDC57, TMBIM1, ZC3H6, ENSG00000267858, UTP3, ENSG00000259404, LINC01132, LOC100420532, CDC42SE2, LINC03017, EXOSC1, GPR17, ENSG00000244167, RNA5SP174, TIMM21, FAIM2, MIR3193, CIMAP1D, AC108868.2, TMEM33, ENSG00000228506, PKN1, AC093766.1, NT5C1A, HSPB1,
RFX3, ENSG00000226864, AL158834.2, CAMSAP2, TMC4, RN7SL624P, SNAPC3, AFG3L2, BASP1-AS1, PRAG1, ITCH, AC092140.1, ENSG00000281182, NPAS3, ENSG00000254274, ZNF638, STARD4, ENSG00000242911, SOST, SH3GL2, MTM1, MAP3K11, SHQ1, PPP3CA-DT, DVL3,
RBSN, ZNF3, UGT3A2, MTPN, TRAJ6, HNRNPA2B1, ENSG00000229462, RNU6-470P, RN7SL442P, RPS2P32, CSNK1E, AP001062.2, TWF1, H3P43, ATP6V1A, NECTIN1, STON1-GTF2A1L, AL355310.3, SMG1P7, ENSG00000281010, ENSG00000253428, LNX2, STX18-AS1, TUBA1A, ENSG00000277986,
OSTCP1, TMEM53, USH2A, LSP1P2, TMED1, ENSG00000280890, SLC19A3, TOP3B, SLC4A11, MALSU1, RAET1L, MSN, GEMIN5, TDRKH-AS1, ENSG00000227054, AC090907.1, PLCE1-AS2, AC103925.1, EGFLAM, ZNF850, ENSG00000262518, WDTC1, SNX3, ENSG00000231793, IPO7,
AC012615.2, GTF2IRD1P1, ENSG00000226435, TRPC3, CDCA2, PRKG2, LOC403312, AC136475.4, MCU, GUSBP5, SLC2A14, ENSG00000228236, AC136475.5, ENSG00000226510, TMX2-CTNND1, TBX20, LOC124900239, FRMPD1, GTF2A1, ZNF426, ZNF589, SNORD34, LINC01271, ENSG00000279962, AP005436.3,
TMEM150B, FOLR2, ZCCHC4, IL6R-AS1, ZNF417, RN7SL774P, HARBI1, ENSG00000250815, ENSG00000151067, ZNF81, TRBV24-1, TMEM239, MACROD2, SEMA3E, MFSD11, AL031281.2, AC005597.1, ENSG00000259375, ENSG00000263884, LINC02009, MIR5689HG, TRANK1, TTC23L-AS1, CRISP1, AC025031.3,
ENSG00000249240, LINC01805, ENSG00000258101, TMEM179, MIR4498, COX7A1, ENSG00000230630, ADAM19, TRBJ2-4, MIR6068, H2BC20P, SPAAR, RBM7, EPHA10, AC019257.2, AMN1, SEC61A1, ATP6V1F, ALKBH1, MIR595, AC127496.4, MGAT4A, ENSG00000230551, RND1, PRRT3,
HPDL, PPIF, CST5, VTRNA2-2P, SEZ6L, RPS28P5, QRSL1, DPYS, TMSB4X, WEE1, ENSG00000239969, HELQ, ENSG00000233246, TXLNB, IL6ST, RPL7AP20, ENSG00000265298, HAVCR1, ARHGAP11B-DT, EGFL8, MAPT, ENSG00000280401, NUP88, AC078909.1, HAUS1,
NUTM2A-AS1, LLPH, BRCC3, ENSG00000238199, GNA13, B3GNTL1P2, LINC01471, ENSG00000264845, ENSG00000234102, ACAT1, ENSG00000279679, ENSG00000278914, CA1, ENSG00000237166, CD1D, ENSG00000279397, BTG2-DT, ENSG00000241462, PPFIBP2, ENSG00000240050, ENSG00000248717, ENSG00000214881, RASA3, ANKRD17-DT, GBA2,
FBXO32, ENTPD6, FLNB-AS1, ENSG00000271943, ASPH, ENSG00000278586, LOC124900542, ENSG00000236861, BRPF3, GNG10, RBM15-AS1, RNF213-AS1, RPL13P2, ZNF460-AS1, AC105020.5, ENSG00000251550, ENSG00000270236, ENSG00000232167, ADM2, SPECC1L, AC211476.2, ZFP3, AL353740.1, ENSG00000201533, CES2,
MIR5684, IQCN, LINC01569, SGMS2, AL512408.1, AC108752.1, AC095057.2, ENSG00000239911, CIAPIN1, ENSG00000259459, LINC02983, RNF175, ALDH3A2, TBC1D22B, MCM6, AC010618.2, AC139530.3, AC006960.3, KLRC1, GDF2, LNX1, SLC20A2, TRIM39, LOC124900271, IRX2,
TMEM179B, ENSG00000276105, RNU6-71P, OTUD7B, NOL11, CRHR1, ACVRL1, ERVW-1, FXYD3, FOXI3, ENSG00000223899, PEX11B, NUP188, LGI3, ST18, ENSG00000255270, AC243967.3, RN7SL2, APOO, ZNF239, RN7SL649P, USP51, ADAMTS16-DT, AP003306.2, ENSG00000228643,
FRMD3, AL359258.2, ENSG00000237274, PRKCH, CT55, AC027117.1, LINC01600, ENSG00000283143, PHKB, ENSG00000271163, AC016700.3, ENSG00000236900, ENSG00000259003, RAB33B-AS1, LINC02096, ENSG00000238290, AF241728.1, GPAT3, ENSG00000280444, ZNF579, CUL5, SLC6A12, SNORA71E, NIT1, SP6,
ENSG00000270532, SLC25A17, AL110292.1, DPY19L2P1, SHROOM2, ENSG00000276784, EIF1P5, ZNF672, AC007228.1, RSRC2, TSSK5P, DDIT3, IL17RC, SORD2P, TMEM107, ARL6, AC241644.3, LAP3P2, PHYH, CLCC1, ENSG00000280269, RNA5SP180, LNC-LBCS, POU2F2, GCDH,
HERC5, DENND6A, RNU6-1227P, RNU6-1209P, FASTKD3, EMC3, ENSG00000230185, IGDCC3, SALL4, CXADR, THAP8, TOR1A, LOC100420514, ENSG00000213783, CARHSP1-DT, MIR6752, MT1G, MROCKI, HUS1, AL929472.3, EN2, LINC02522, ENSG00000280182, NWD2, SCGB3A2,
RNU6-40P, SLC35B2, FGD5-AS1, LINGO1, MIR5188, GHITM, MARCHF8, LINC01227, ENSG00000250309, THBS4-AS1, NCOA5, HEXD, AC090409.2, BCL2, ADPRHL1, AL031289.1, ENSG00000258271, ROGDI, LINC00316, AFAP1L2, PYDC2, XPO6, ENSG00000215900, SRPRA, PVALB,
MATN4, GPR37, ENSG00000280067, RPL36AP21, ENSG00000244301, PCDH20, MIR4503, ETS1-AS1, TRAJ13, AC092720.1, ENSG00000273297, IRF8, MIR589, ENSG00000276958, IRF9, ENSG00000272274, ENSG00000260971, ZNF784, GPR87, LOC105376892, PWWP2A, HMGB1P50, ALDH1A3, PEF1, ENSG00000273217,
BRD7, ARHGEF37, RPL37, ENSG00000254842, DYNC1H1, RIDA, SEMA5A, ELAC1, GSTM1, GSTO3P, ENSG00000218749, RN7SL237P, CCN3, JOSD1, FAM167B, FES, ENSG00000280302, UTP20, ENSG00000251450, MORN4, RNVU1-21, DDX21, GTF3C1, LRRTM3, ITGA8,
TCTA, CPSF6, RPL7P3, RNVU1-31, GBX2, AUTS2, COL9A2, S100A5, ACY1, AC000035.1, ENSG00000259205, ENSG00000228043, CST2, KCNK9, DOCK11, ZNF483, AC018450.2, BUD23, MIR129-1, AC004494.1, ENSG00000276919, AL365356.3, FANCL, ENSG00000273734, AMHR2,
LOC124900212, JAKMIP3, ENSG00000283679, DLG4, MAP3K5-AS1, AZGP1P1, PCDH17, PPCDC, MYOZ3, ADCY5, ENSG00000228065, EYA2-AS1, ENSG00000253954, TRPM8, ODAD1, ENSG00000234041, A4GALT, SNORD117, ENSG00000255396, AC003092.2, ENSG00000213209, KLF17P2, SNN, SEC23A, SSBP1,
UNC5B-AS1, QNG1, SEPHS1, ADGRD1, RUVBL2, RNU1-142P, LGR4, RBM5, LRRIQ1, ENSG00000248587, BAIAP3, VLDLR-AS1, KIAA1671-AS1, CREB1, LOC107986453, AC117386.2, ZNF468, HERC6, WHSC1L2P, CA2, DCLRE1A, PANK4, KRT75, SPIN2B, BSN-DT,
AL359915.1, HSPH1, MED18, MNAT1, EPB41L4B, RPS11P4, ENSG00000263125, RANBP9, AC092435.1, ENSG00000267228, ECE1, EVL, RRP12, ENSG00000267317, ENSG00000261395, MON1A, NOL3, LASP1, GLRX5, SLC25A28, MIR4661, MIR607, ZNF865, RNU4-14P, ENSG00000232474,
LINC00051, FAM53B-AS1, GPBP1L1, GPR4, ENSG00000258466, AC010271.2, AC109347.2, AC010280.3, DLG5, ZNF174, HEMK1, RNU6-380P, TSPAN10, IGHV3-73, ZNF77, BCL2L15, TPM3, AP003472.2, AL355581.1, ENSG00000223433, CYP3A5, PGBD5, LOC105371856, ENSG00000281527, MARCKS,
TCF12, SYT7, ACP6, TPR, TCN2, NCOA7-AS1, RBM26-AS1, AKR1B1, AC002310.2, NUDT18, TPP1, SMG1P5, GRM8, FGF1, PRM3, LOC100422497, FBH1, ENSG00000125695, CUTC, BRD1, RNU6-499P, ENSG00000271581, AC008667.3, ENSG00000254275, RPL27,
GATD1, RCAN2, ENSA, CFAP91, ENSG00000261047, MPDU1-AS1, ANKRD36, AC004943.1, PRX, AP1M1, EFCC1, LOC105372430, SFTA2, PLEKHA5, RPS24, CLIC1, TIMM8A, ENSG00000274154, LRGUK, ATXN7, PLXNC1-AS1, WDR24, MAGEF1, ENSG00000258955, EDIL3,
MIR4744, NUP107, C6orf58, AC115618.2, GSE1-AS1, COL6A1, MIR5091, VWA1, OR1E1, AJ239322.2, ENSG00000226808, IFT80, LRRFIP2, H4C8, AP001107.2, DYRK3, ENSG00000230300, ENSG00000273272, ENSG00000228404, CBLN2, SYCE3, LINC01708, HMGCR, MS4A6A, ENSG00000231150,
CATSPERB, PPIAP76, RAB5C, ENSG00000280186, COA6, AC008406.1, USF3, TMPRSS12, AC091096.1, ENSG00000255052, IL13RA1, METTL9, LINC00240, LOC105375875, ENSG00000278862, TRBV12-4, ENSG00000235945, AL442128.2, AC027601.3, ENSG00000255136, KBTBD6, UNC5CL, ENSG00000280575, AL392172.1, KLRK1-AS1,
SNORA14B, ENSG00000276185, HOOK3, AKAP3, ENSG00000255585, ARHGAP11A, SELENOT, AP5S1, LCN6, MIR6826, TRBJ1-2, SERP1, SOX30, LRPAP1, FLJ13224, XXYLT1-AS2, AC024651.2, MT-TD, ENSG00000254887, AL355490.2, LINC01914, ENSG00000234373, AC008569.2, ENY2, TNRC6C,
DLG3-AS1, HSPA14, ENSG00000217718, AC118754.2, ENSG00000269761, RGS4, RAB29, MAPK15, GALNT13, PKP4, ENSG00000253633, AL592431.1, EFCAB12, HDAC5, MIR196A2, KCTD5, MIR6885, ANKRD60, LEPROT, MEF2C, NUTF2, KMT5A, HSBP1L1, KIF26A, GBP1P1,
ISM2, TRPV4, IER3, RNU6-104P, ENSG00000241143, C5orf47, RN7SL265P, SLC35E2B, AC012508.2, RNF32, GS1-204I12.4, MFN2, TPCN1, HNRNPA0, AC096536.2, AL359711.2, RYR1, ZNF581, ZNF322, XKR6, SNORA48, PPIA, ADCY10P1, HSD17B4, VPS26C,
XPR1, LOC124900439, DPH6, HLCS-AS1, AC243571.2, ENSG00000253610, COX8A, KLF4P1, FRY, AC105390.1, RELT, MIR22HG, CAP2, CD300LF, NOVA1, FTL, LOC124904546, AP002893.1, RNF111, GLIS3, TRMT10A, ENSG00000235237, ZNF300P1, ZNF747, ENSG00000224467,
CDC50A, ENHO, XRCC5, RLIG1, SLC38A4-AS1, DAB1, RN7SL455P, OR2I1, RNA5SP493, XKR5, SMG5, ENSG00000242797, PDZRN3-AS1, AC068672.1, ENSG00000263050, LINC02356, ENSG00000213964, AC010761.4, CEP95, MPV17L2, TTTY15, ENSG00000250244, RNF144B, CCL3-AS1, AC138058.1,
AC093732.1, AC015712.7, LOC100507562, LINC02965, MIR6090, FARSA, WDSUB1, AC026691.1, SNORD114-19, LOC124906712, LINC01574, DDT, ENSG00000238085, AC012574.1, ENSG00000242387, LINC00636, AC074194.1, RN7SL672P, ENSG00000244649, AC104961.1, SNORA3B, ENSG00000254678, DIP2A, LIG3, SOX10,
SOCS6, EIF1AX, STX19, NIPSNAP3A, AC010761.6, AL450992.1, CD63-AS1, IL24, SORCS1, MIR135B, AL645608.1, AC011374.1, ENSG00000227962, PPP1R16B, RAD18, RAB4A, CCDC102B, DIP2C, TMEM266-AS1, ENSG00000252787, GLCE, PRC1, ENSG00000218976, AL049796.1, FBXL17,
CLIP4, MORF4L1, ENSG00000227638, AC005042.2, FMNL2, TEKT4, GET4, AC093152.1, LOC105371956, C2orf69, SNORD114-26, SRSF9, DKFZP434A062, SMAD6, OR2M3, AL034374.1, EFCAB11, HEPACAM2, TYW1B, PHACTR1, ENSG00000237753, AC233992.3, GLRA3, L2HGDH, AC068675.1,
ENSG00000275559, ZFP36L1, SSU72, UBE2L5, TMEM117, NSUN2, AC110716.2, LOC730098, ENSG00000270926, GIPC3, CD83, TMEM132B, PROK2, ZNF44, MARCO, ADORA2B, SEM1, AC005920.4, PDCD2, ENSG00000204053, LINC00113, RNU6-218P, MIR8066, ENSG00000215802, MED27,
GAU1, ENSG00000226976, CYP26B1, CCDC47, LEFTY3P, DTNA-AS1, INTS2, AP4M1, ZFP14, FIRRM, KRTAP21-4P, ZNF497, ENSG00000227713, AL139287.1, AC090844.2, MIR3154, LMBRD2, SUCLG2, ENSG00000229388, MMACHC, RRAD, PURG, LOC105370061, SNORA73A, ENSG00000258465,
GCAT, MARVELD3, ERAP1, VARS2, AL512274.1, RPS4XP1, ETHE1, C3orf49, PRMT3, TMEFF2, ZNF230-DT, SPATA21, ATP5MFP1, ZNF10, ZNF277-AS1, LCORL, BEND4, ENSG00000278864, ENSG00000205488, WDFY3, BX649601.1, CIITA, ENSG00000271698, STK17B, MIR4659B,
ENSG00000233117, ENSG00000237460, ZCCHC9, RNU6-188P, TESK1, AL138762.1, EIF4G3, AC079385.3, TPCN2, MIR6077, PLPPR4, PLBD2, CELF2, ZNF778-DT, ALOX12B, AC012291.2, RPL12P37, ENSG00000271200, GAPDHP47, ZBBX, RNU6-1324P, RAB33A, PCBD2, FGGY, LINC00484,
CCDC190, SYTL4, ENSG00000248884, ENSG00000241913, AP3M2, ZBTB25, AK4, ZMIZ1-AS1, UQCRB-AS1, ENSG00000188707, GYG2P2, AC069079.1, KCNH5, CRADD, RNU6-8, ZNF256, ENSG00000246100, ABI1, COL17A1, ENSG00000262302, PIGL, GABARAPL2, ACOT2, PRR13, NHLRC2,
DGKI, PALM2, RFPL2, EXOSC3, ENSG00000213763, ZFP90, SDCBP2-AS1, ENOSF1, ENSG00000232044, ENSG00000259521, ENSG00000279692, SLC60A2, RN7SL749P, ENSG00000258810, ENSG00000204860, DAW1, AC093503.1, RHOV, SMARCC2, NASP, EHBP1-AS1, WDR19, CFAP69P1, ENSG00000259098, ENSG00000269473,
PLEKHA7, TCOF1, PRXL2A, ENSG00000267179, AP001372.1, MT-TH, RNF152, ZNF141, MDFIC, CXorf58, INPP5K, ENSG00000250344, WIF1, THYN1, C1QTNF1, CD44-DT, ENSG00000213032, PKD2, LINC03051, TERF2, ENSG00000265428, TTYH2, SNORD86, SENP2, AC116036.2,
C3, SALL4P5, LOC105377858, MTMR9LP, FBXO47, CFAP95, DIRAS2, RPL5, FEM1A, ENSG00000275630, MICAL1, ZFP91P1, OTOF, MIR4439, CD34, LINC02360, LRMDA, NOTUM, FAM89A, CYP26A1, ZDHHC1, PIM3, FAM229B, LINC01664, ZSWIM7,
ELOA, LOC100652967, C1orf220, ZNF407-AS1, ENSG00000271064, TFAP4, ORC2, ENSG00000272250, IST1, INKA2-AS1, IDH3G, CCT6B, ENSG00000227722, ZZEF1, INTS10, TFPI, C19orf38, LINC03236, ENSG00000237956, DLG2, AP002478.2, ENSG00000262728, ZNF547, ENSG00000248015, USP43,
AC104123.1, ZNF91, TMX1, RNU4-73P, COPS7A, AC114814.1, RNU6-338P, AC008870.3, EBF3, MIR548AQ, ADH4, RPL22, ENSG00000242687, APOBEC1, PARG, AC007953.1, ENSG00000253120, PDE6A, AC068898.2, AC092168.2, RNA5SP458, BDNF-AS, MYH4, TSC22D1-AS1, RNU2-6P,
RAP2C-AS1, CLCN2, CTB-30L5.1, HPF1, ENSG00000259532, LIMD2, AL049539.1, THBS3, ENSG00000263096, ZNF587, LINC01555, TBC1D28, AC008840.1, UBR7, ITPRIPL2, NKAPP1, DUSP3, LINC01098, ENSG00000259418, PAX9, PHACTR3, TOGARAM2, AC106037.3, TAF2, LINC01235,
GLE1, LINC02831, CRAT, RAB8A, NDUFS1, ENSG00000212961, TRPV2, LOC101928565, MIR6775, TACC2, ATCAY, ENSG00000258048, SLC10A5P1, SERPINB3, DDX17, ABCC3, LINC00652, PMP22, RTF2, LMAN2, RPS6KA2-IT1, GLRB, UPP2, SLC35D4, ENSG00000280220,
LAT, OR10J6P, ZNF524, LINC01134, SFTA1P, TMEM191C, RBM26, RRAGC, MECP2, ARL8A, SNORD4A, ENTPD4, SHCBP1, IGSF9B, PXN-AS1, ENSG00000282996, SRPRB, LITATS1, GLCCI1, C17orf75, SNORD32A, PRKAR2A-AS1, EPHA1, ENSG00000268133, ENSG00000272894,
TMEM150A, KRT18P56, SLC25A44, TRAPPC5, AC114776.1, DDX11L5, TMEM125, C8orf58, DDX51, ITM2C, AC009139.2, CSGALNACT2-DT, STX6, EFHD2, MIR548H3, FKTN, SCMH1-DT, AC091820.2, MRPS33, AC087623.3, SSR1P2, ENSG00000253819, BAD, ENTREP3, RNU6-755P,
IGF2BP2-AS1, DYNLT3, AC061961.1, APPL1, ENSG00000225039, WNK2, ADSL, MED15, GPR50-AS1, ENSG00000227078, PNMA6E, ENSG00000267312, MIR3622B, PLA2G4A, CD226, FGFRL1, AC104232.2, SAT1-DT, RNF32-DT, MT3, CD163, DLX4, SLC24A1, ENSG00000248727, EPHA5,
AC027601.4, ENSG00000114374, AGAP11, ENSG00000261965, NUDT11, AGRP, ECM2, AC078852.2, MUC20, FBP2P1, SETD3, AQP8, ENSG00000148362, ENSG00000257221, RNU6-1034P, MEGF8, CRK, SHROOM3, ZNF35, LOC124900632, RBM4, AC091153.2, CDH18, NXPH3, C6orf89,
ENSG00000223847, LONRF1, ENSG00000267022, AC112491.1, ENSG00000213045, DCSTAMP, UBE4B, AC090617.2, AC099811.4, BICD1-AS1, SRR, TMED7, THAP6, AL360169.1, POU6F2, SCLY, MYH10, GALNT9, MTCO1P31, MTCP1, MIR5706, ENSG00000259515, NT5DC2, NOVA1-DT, C1QL1,
SCYL1, SAP30L-AS1, KIAA1755, POLR3K, ENSG00000253125, C10orf90, HOXC6, SMYD5, IRAK1, RN7SKP2, RPS20P31, RPS23P3, LINC02039, LGR6, C2CD4C, RRAGC-DT, ENSG00000227179, ABTB3, A2M, MIR378A, LRP11-AS1, LINC02526, ENSG00000231082, CIMIP5, GRAMD1A
